Disease: specific language impairment
Species: Rattus norvegicus
Database: Alliance of Genome Resources disease annotations
Description: A language disorder characterized by difficulty in language acquisition despite otherwise normal development and in the absence of any obvious explanatory factors.
Identifier: DOID:0060244
Synonyms: specific language disorder; specific language disorders
Parent terms: is a Language Development Disorders
Evidence codes: IEA electronic annotation

Associated genes (2):
- Cntnap2 (contactin associated protein 2): implicated via orthology, IEA based on CNTNAP2 (Hsa)
- Tm4sf20 (transmembrane 4 L six family member 20): implicated via orthology, IEA based on TM4SF20 (Hsa)
